response to copper ion
Escherichia coli K-12, Gene Ontology annotations

Any process that results in a change in state or activity of a cell or an organism (in terms of movement, secretion, enzyme production, gene expression, etc.) as a result of a copper ion stimulus.

Identifier: GO:0046688
Synonyms: response to copper
Parent terms: is a response to metal ion
Child terms with annotated genes: cellular response to copper ion (2); stress response to copper ion (11)
Aspect: biological process
Evidence codes: IDA direct assay; IEA electronic annotation; IEP expression pattern; IMP mutant phenotype

Genes annotated directly (13):
- bhsA (DUF1471 domain-containing multiple stress resistance outer membrane protein BhsA): acts upstream of or within, IEP PMID:22089859; IMP PMID:22089859
- comR (DNA-binding transcriptional repressor ComR): acts upstream of or within, IDA PMID:22089859
- cueO (multicopper oxidase CueO): acts upstream of or within, IEP PMID:10915804; IMP PMID:11222619
- cusA (copper/silver export system RND permease): acts upstream of or within, IEP PMID:11283292; IMP PMID:12813074; IEP PMID:15773991
- cusB (copper/silver export system membrane fusion protein): acts upstream of or within, IEP PMID:11283292; IMP PMID:12813074; IEP PMID:15773991; IMP PMID:17893146
- cusC (copper/silver export system outer membrane channel): acts upstream of or within, IEP PMID:11004187; IMP PMID:12813074; IEP PMID:15773991
- cusF (copper/silver export system periplasmic binding protein): acts upstream of or within, IEP PMID:11283292; IEP PMID:15773991
- cusR (DNA-binding transcriptional activator CusR): acts upstream of or within, IDA PMID:11004187
- cutA (copper binding protein CutA): acts upstream of or within, IMP PMID:7623666
- dsbC (protein disulfide isomerase DsbC): acts upstream of or within, IMP PMID:16087673
- dsbD (thiol-disulfide exchange protein DsbD): acts upstream of or within, IMP PMID:8917542
- hprS (sensor histidine kinase HprS): involved in, IEP PMID:15773991
- yobA (copper-binding protein): involved in, IEA

Further genes annotated to more specific terms (8):
copA CopA(Z) cusS dnaK ibpB nlpE tig ybaT
